Set: PMC6129988 F1
Species: Homo sapiens
Database: Enrichr library PFOCR Pathways 2023
Study: PMC6129988
Set type: genes read from a pathway figure of a published paper
Resource: https://pfocr.wikipathways.org/

Genes (18):
CCL20 CCR6 CD83 CEBPB CXCL1 CXCL10 CXCL11 CXCL2 CXCL3 CXCL5 CXCL8 CXCL9 IL22 IL22B LCN2 PDC STAT1 STAT3
